Highly expressed in Platelet
Rattus norvegicus, miEAA, Cellular miRNAome Highly expressed mature

microRNAs (11):
- rno-let-7c-5p
- rno-let-7f-5p
- rno-let-7i-5p
- rno-miR-126a-5p
- rno-miR-146b-5p
- rno-miR-181a-5p
- rno-miR-191a-5p
- rno-miR-21-5p
- rno-miR-22-3p
- rno-miR-486
- rno-miR-92a-3p
